# Memory B-cells

Organism: Homo sapiens
Source: xCell

Signature 1 from BLUEPRINT (144):
PAX5, KALRN, GGA2, SIGLEC6, SLC12A3, VPREB3, CHST5, CD19, SHISA6, PLIN1, GRM6, CD72, PGLYRP4, ZNF548, INHBC, SLN, CPB1, WNT2, HCRTR2, C4BPA, ADAMTS12, DDX4, CD37, CPA2, TNFRSF17,
MBL2, FSHR, CNR2, PRPH2, SSX3, RIC3, LY86, LECT2, PNLIPRP1, AP1M2, ZIC3, SP140, GAD2, CD1C, DPP6, TRPM3, CASQ2, MS4A5, HTN3, GNAT2, ZNF747, SLC17A1, GPX5, OTC, SPIB,
NPHS2, DCC, CD22, S100G, TSHB, COX6A2, HLA-DPB1, FCRL2, TCTN2, SELP, CHRNA2, SLC5A7, TSPAN13, ADAM20, MOGAT2, ACRV1, SYPL1, CD79A, BLK, KRT2, COLEC10, CYLC2, CHRM2, MAP3K9, SLC24A2,
POLR1G, CLDN17, TNFRSF13B, HRH4, MEFV, DSP, KCNJ10, CCR6, MEP1B, PRKCB, MS4A1, MC4R, TMPRSS11D, GPRC5D, BAIAP3, CHP2, SYN2, CYP2C19, GRIN2B, KRT75, CCR9, STAP1, QRSL1, GNRHR, ULK4,
HECW1, TAS2R14, NTRK3, HSD3B2, ADCY2, MYOZ3, ADAM30, CD79B, ANKRD34C, KCNA5, VN1R1, NCAN, OBSCN, WNT16, SLC30A10, SLCO1C1, CD180, AQP8, SERPINA4, FMO1, CER1, GLYAT, FSCN3, CSN1S1, PNOC,
GK2, DSCR4, FMO6P, CRB1, NPY5R, RRH, GABRA4, CETP, KHDRBS2, SLC17A7, AIPL1, CYP2A7, FAM30A, ART1, KIF5A, POU4F2, PROZ, UNC5C, PTH1R

Signature 2 from BLUEPRINT (67):
- CD22 (CD22 molecule)
- ZNF548 (zinc finger protein 548)
- DDX4 (DEAD-box helicase 4)
- QRSL1 (glutaminyl-tRNA amidotransferase subunit QRSL1)
- DPP6 (dipeptidyl peptidase like 6)
- POU4F2 (POU class 4 homeobox 2)
- ULK4 (unc-51 like kinase 4)
- DSP (desmoplakin)
- CD79A (CD79a molecule)
- LY86 (lymphocyte antigen 86)
- GGA2 (golgi associated, gamma adaptin ear containing, ARF binding protein 2)
- CNR2 (cannabinoid receptor 2)
- SP140 (SP140 nuclear body protein)
- CD72 (CD72 molecule)
- FCRL2 (Fc receptor like 2)
- INHBC (inhibin subunit beta C)
- GK2 (glycerol kinase 2)
- HRH4 (histamine receptor H4)
- TNFRSF17 (TNF receptor superfamily member 17)
- STAP1 (signal transducing adaptor family member 1)
- CPB1 (carboxypeptidase B1)
- VPREB3 (V-set pre-B cell surrogate light chain 3)
- PIKFYVE (phosphoinositide kinase, FYVE-type zinc finger containing)
- SLC30A10 (solute carrier family 30 member 10)
- RRH (retinal pigment epithelium-derived rhodopsin homolog)
- CSN1S1 (casein alpha s1)
- CD180 (CD180 molecule)
- AIPL1 (AIP like 1 HSP90 co-chaperone)
- POLR1G (RNA polymerase I subunit G)
- FAM30A (family with sequence similarity 30 member A)
- CD19 (CD19 molecule)
- SHISA6 (shisa family member 6)
- PAX5 (paired box 5)
- GRM6 (glutamate metabotropic receptor 6)
- FMO1 (flavin containing dimethylaniline monoxygenase 1)
- PNOC (prepronociceptin)
- CPA2 (carboxypeptidase A2)
- CD37 (CD37 molecule)
- SLC5A7 (solute carrier family 5 member 7)
- CD79B (CD79b molecule)
- FMO6P (flavin containing dimethylaniline monoxygenase 6, pseudogene)
- CCR9 (C-C motif chemokine receptor 9)
- PGLYRP4 (peptidoglycan recognition protein 4)
- PRKCB (protein kinase C beta)
- TSHB (thyroid stimulating hormone subunit beta)
- ADAM21 (ADAM metallopeptidase domain 21)
- SCRN1 (secernin 1)
- KCNA5 (potassium voltage-gated channel subfamily A member 5)
- TNFRSF13B (TNF receptor superfamily member 13B)
- SLC17A1 (solute carrier family 17 member 1)
- MC4R (melanocortin 4 receptor)
- HNRNPL (heterogeneous nuclear ribonucleoprotein L)
- OBSCN (obscurin, cytoskeletal calmodulin and titin-interacting RhoGEF)
- SLCO1C1 (solute carrier organic anion transporter family member 1C1)
- CAPN3 (calpain 3)
- ZIC3 (Zic family zinc finger 3)
- ANKRD34C (ankyrin repeat domain 34C)
- MS4A1 (membrane spanning 4-domains A1)
- MS4A5 (membrane spanning 4-domains A5)
- SPIB (Spi-B transcription factor)
- TCTN2 (tectonic family member 2)
- MOGAT2 (monoacylglycerol O-acyltransferase 2)
- BLK (BLK proto-oncogene, Src family tyrosine kinase)
- WNT16 (Wnt family member 16)
- TRPM3 (transient receptor potential cation channel subfamily M member 3)
- SYPL1 (synaptophysin like 1)
- CCR6 (C-C motif chemokine receptor 6)

Signature 3 from BLUEPRINT (70):
- AIPL1 (AIP like 1 HSP90 co-chaperone)
- ART1 (ADP-ribosyltransferase 1)
- BLK (BLK proto-oncogene, Src family tyrosine kinase)
- CASQ2 (calsequestrin 2)
- CCR6 (C-C motif chemokine receptor 6)
- CD180 (CD180 molecule)
- CD19 (CD19 molecule)
- CD1C (CD1c molecule)
- CD22 (CD22 molecule)
- CD37 (CD37 molecule)
- CD72 (CD72 molecule)
- CD79A (CD79a molecule)
- CD79B (CD79b molecule)
- CER1 (cerberus 1, DAN family BMP antagonist)
- CHRM2 (cholinergic receptor muscarinic 2)
- CHST5 (carbohydrate sulfotransferase 5)
- CNR2 (cannabinoid receptor 2)
- CPB1 (carboxypeptidase B1)
- CSN1S1 (casein alpha s1)
- CYP2A7 (cytochrome P450 family 2 subfamily A member 7)
- DDX4 (DEAD-box helicase 4)
- FAM30A (family with sequence similarity 30 member A)
- FCRL2 (Fc receptor like 2)
- FMO1 (flavin containing dimethylaniline monoxygenase 1)
- GABRA4 (gamma-aminobutyric acid type A receptor subunit alpha4)
- GAD2 (glutamate decarboxylase 2)
- GGA2 (golgi associated, gamma adaptin ear containing, ARF binding protein 2)
- GK2 (glycerol kinase 2)
- GNAT2 (G protein subunit alpha transducin 2)
- GRM6 (glutamate metabotropic receptor 6)
- HECW1 (HECT, C2 and WW domain containing E3 ubiquitin protein ligase 1)
- INHBC (inhibin subunit beta C)
- KALRN (kalirin RhoGEF kinase)
- KCNJ10 (potassium inwardly rectifying channel subfamily J member 10)
- KRT2 (keratin 2)
- LY86 (lymphocyte antigen 86)
- MAP3K9 (mitogen-activated protein kinase kinase kinase 9)
- MEFV (MEFV innate immunity regulator, pyrin)
- MOGAT2 (monoacylglycerol O-acyltransferase 2)
- MS4A1 (membrane spanning 4-domains A1)
- NPY5R (neuropeptide Y receptor Y5)
- PAX5 (paired box 5)
- PGLYRP4 (peptidoglycan recognition protein 4)
- PNLIPRP1 (pancreatic lipase related protein 1)
- PNOC (prepronociceptin)
- POLR1G (RNA polymerase I subunit G)
- POU4F2 (POU class 4 homeobox 2)
- PRKCB (protein kinase C beta)
- QRSL1 (glutaminyl-tRNA amidotransferase subunit QRSL1)
- RRH (retinal pigment epithelium-derived rhodopsin homolog)
- S100G (S100 calcium binding protein G)
- SELP (selectin P)
- SHISA6 (shisa family member 6)
- SIGLEC6 (sialic acid binding Ig like lectin 6)
- SLC24A2 (solute carrier family 24 member 2)
- SLC5A7 (solute carrier family 5 member 7)
- SLCO1C1 (solute carrier organic anion transporter family member 1C1)
- SP140 (SP140 nuclear body protein)
- SPIB (Spi-B transcription factor)
- SSX3 (SSX family member 3)
- STAP1 (signal transducing adaptor family member 1)
- TAS2R14 (taste 2 receptor member 14)
- TNFRSF13B (TNF receptor superfamily member 13B)
- TRPM3 (transient receptor potential cation channel subfamily M member 3)
- TSHB (thyroid stimulating hormone subunit beta)
- TSPAN13 (tetraspanin 13)
- VN1R1 (vomeronasal 1 receptor 1)
- VPREB3 (V-set pre-B cell surrogate light chain 3)
- ZNF548 (zinc finger protein 548)
- ZNF747 (zinc finger protein 747)

Signature 1 from HPCA (19):
- BLK (BLK proto-oncogene, Src family tyrosine kinase)
- CD19 (CD19 molecule)
- CD22 (CD22 molecule)
- CD79A (CD79a molecule)
- CD79B (CD79b molecule)
- FAM30A (family with sequence similarity 30 member A)
- FCRL2 (Fc receptor like 2)
- GRM6 (glutamate metabotropic receptor 6)
- INHBC (inhibin subunit beta C)
- MOGAT2 (monoacylglycerol O-acyltransferase 2)
- MS4A1 (membrane spanning 4-domains A1)
- PNOC (prepronociceptin)
- POLR1G (RNA polymerase I subunit G)
- QRSL1 (glutaminyl-tRNA amidotransferase subunit QRSL1)
- SPIB (Spi-B transcription factor)
- TNFRSF13B (TNF receptor superfamily member 13B)
- TSHB (thyroid stimulating hormone subunit beta)
- TSPAN13 (tetraspanin 13)
- VPREB3 (V-set pre-B cell surrogate light chain 3)

Signature 2 from HPCA (39):
ANKRD34C, BLK, CCR9, CD180, CD19, CD22, CD37, CD72, CD79A, CD79B, CSN1S1, DSP, FAM30A, FCRL2, FMO1, FMO6P, GGA2, GK2, GRM6, HRH4, INHBC, LY86, MS4A1, PNOC, POLR1G,
POU4F2, PRKCB, QRSL1, RRH, SHISA6, SLC5A7, SP140, SPIB, STAP1, TNFRSF13B, TNFRSF17, TSHB, VPREB3, ZNF548

Signature 3 from HPCA (14):
- BLK (BLK proto-oncogene, Src family tyrosine kinase)
- CD19 (CD19 molecule)
- CD22 (CD22 molecule)
- CD79A (CD79a molecule)
- CD79B (CD79b molecule)
- FAM30A (family with sequence similarity 30 member A)
- FCRL2 (Fc receptor like 2)
- INHBC (inhibin subunit beta C)
- MS4A1 (membrane spanning 4-domains A1)
- PNOC (prepronociceptin)
- QRSL1 (glutaminyl-tRNA amidotransferase subunit QRSL1)
- SPIB (Spi-B transcription factor)
- TSPAN13 (tetraspanin 13)
- VPREB3 (V-set pre-B cell surrogate light chain 3)

Signature 1 from IRIS (14):
FSCN2, SP140, NT5C, CD1C, TRMT61A, WNT16, MBD4, ODC1, LY86, SPIB, ZBTB32, CD79B, TNFRSF13B, BLK

Signature 2 from IRIS (19):
SPIB, HTR3A, MIOS, CXCR5, ZBTB32, BLK, TNFRSF13B, MGAT5, CD19, CD22, CXCL13, MS4A1, CCR6, RNGTT, FCRL2, LY86, AICDA, SP140, MBD4

Signature 3 from IRIS (12):
FSCN2 CD79B SPIB ZBTB32 MBD4 WNT16 SP140 CD1C BLK TNFRSF13B NT5C ODC1
